Organism: Sus scrofa
Source: Gene Ontology annotations
Aspect: biological process
Evidence codes: IEA electronic annotation

Genes annotated directly: involved in, IEA (4):
- NFKBIZ (NFKB inhibitor zeta)
- ADAM9 (ADAM metallopeptidase domain 9)
- HYAL2 (hyaluronidase 2)
- ADAM10 (ADAM metallopeptidase domain 10)

Further genes annotated to more specific terms (1):
- DYSF (dysferlin)

GO term: monocyte activation
The change in morphology and behavior of a monocyte resulting from exposure to a cytokine, chemokine, cellular ligand, or soluble factor.
Identifier: GO:0042117
Parent terms: is a myeloid leukocyte activation
Child terms with annotated genes: monocyte activation involved in immune response (1)
